estrogen receptor signaling pathway
Xenopus laevis, Gene Ontology annotations

A nuclear receptor-mediated signaling pathway initiated by an estrogen binding to an intracellular receptor of the nuclear receptor protein family, and ending with regulation of a downstream cellular process, e.g. transcription.

Identifier: GO:0030520
Synonyms: intracellular estrogen receptor signaling pathway; nuclear receptor-mediated estrogen signaling pathway
Parent terms: is a nuclear receptor-mediated steroid hormone signaling pathway
Aspect: biological process
Evidence codes: IEA electronic annotation

Genes annotated directly (1):
- esr2.L (estrogen receptor 2 L homeolog): acts upstream of or within, IEA
